multiple myeloma
Mus musculus, miEAA, MNDR mature

microRNAs (5):
mmu-miR-222-3p, mmu-miR-221-3p, mmu-miR-34a-5p, mmu-miR-145a-5p, mmu-miR-137-3p
